# enhancer binding (GO:0035326)

Organism: Drosophila melanogaster
Source: FlyEnrichr library GO Molecular Function 2018
Set type: genes annotated to a Gene Ontology molecular function

Genes (19):
Mef2, disco, dpn, apt, brk, Dfd, gcm, CrebA, sv, ems, E(spl)mgamma-HLH, Doc1, klu, lab, exd, hth, en, slp1, abd-A
